GO term: negative regulation of endodermal cell fate specification
Species: Canis lupus familiaris
Database: Gene Ontology annotations
Description: Any process that restricts, stops or prevents a cell from specifying into an endoderm cell.
Identifier: GO:0042664
Synonyms: down regulation of endodermal cell fate specification; down-regulation of endodermal cell fate specification; downregulation of endodermal cell fate specification; negative regulation of endoderm cell fate specification; suppression of endoderm cell fate; suppression of endodermal cell fate
Parent terms: is a negative regulation of cell fate specification; is a regulation of endodermal cell fate specification; is a negative regulation of endodermal cell differentiation
Regulates: negatively regulates endodermal cell fate specification
Aspect: biological process
Evidence codes: IEA electronic annotation

Genes annotated directly (1):
- MESP1 (mesoderm posterior bHLH transcription factor 1): involved in, IEA
